AKAP13 (Homo sapiens): relations recorded in MSigDB transcription factor motif sets

AKAP13 has its expression controlled by HSF1; MAF; NRF1; RUNX2.